Herpes Simplex Encephalitis
Mus musculus, Rat Genome Database disease ontology annotations

An acute (or rarely chronic) inflammatory process of the brain caused by SIMPLEXVIRUS infections which may be fatal. The majority of infections are caused by human herpesvirus 1 (HERPESVIRUS 1, HUMAN) and less often by human herpesvirus 2 (HERPESVIRUS 2, HUMAN). Clinical manifestations include FEVER; HEADACHE; SEIZURES; HALLUCINATIONS; behavioral alterations; APHASIA; hemiparesis; and COMA. Pathologically, the condition is marked by a hemorrhagic necrosis involving the medial and inferior TEMPORAL LOBE and orbital regions of the FRONTAL LOBE. (From Adams et al., Principles of Neurology, 6th ed, pp751-4)

Identifier: DOID:9003870
Synonyms: herpes encephalitis; Herpes Simplex Encephalitides; Herpes Simplex Meningoencephalitides; Herpes Simplex Meningoencephalitis; Herpetic Acute Necrotizing Encephalitis; Herpetic Encephalitides
Parent terms: is a viral encephalitis; is a herpes simplex
Child terms with annotated genes: immunodeficiency 132A (1); Herpes Simplex Encephalitis 7 (1); ENCEPHALOPATHY, ACUTE, INFECTION-INDUCED (HERPES-SPECIFIC), 10 (1); Herpes Simplex Encephalitis 4 (1); Herpes Simplex Encephalitis 1 (3); Immunodeficiency 83 (1)
Evidence codes: IDA direct assay; IEP expression pattern; IMP mutant phenotype; ISO sequence orthology

Genes annotated directly (19):
- Cx3cr1 (C-X3-C motif chemokine receptor 1): IMP PMID:22377584
- Tlr4 (toll-like receptor 4): ISO PMID:20806060
- Il1rl1 (interleukin 1 receptor-like 1): severity, IMP PMID:26872602
- Vwf (Von Willebrand factor): ISO PMID:27224245
- Mmp2 (matrix metallopeptidase 2): IDA PMID:15364410
- Apoe (apolipoprotein E): susceptibility, ISO PMID:11118260
- Ccr5 (C-C motif chemokine receptor 5): IMP PMID:23391218
- Tlr2 (toll-like receptor 2): ISO PMID:20806060 | disease progression, IMP PMID:14739339
- Lta (lymphotoxin A): IMP PMID:11145686
- Calca (calcitonin/calcitonin-related polypeptide, alpha): treatment, ISO PMID:22761571
- Stat4 (signal transducer and activator of transcription 4): susceptibility, IMP PMID:17266445
- Palb2 (partner and localizer of BRCA2): ISO from ClinVar PMID:17200668
- Tlr9 (toll-like receptor 9): resistance, ISO PMID:20806060
- Tcf20 (transcription factor 20): ISO from ClinVar PMID:25741868
- Gdnf (glial cell line derived neurotrophic factor): IEP PMID:15950786
- Mmp9 (matrix metallopeptidase 9): IDA PMID:15364410 | treatment, IMP PMID:20483026
- Ccr2 (C-C motif chemokine receptor 2): IMP PMID:22377584
- Calcr (calcitonin receptor): treatment, ISO PMID:22761571
- Aqp4 (aquaporin 4): IEP PMID:17454447

Genes annotated directly: ISO from CTD (5):
- Irf3 (interferon regulatory factor 3)
- Ticam1 (TIR domain containing adaptor molecule 1)
- Tlr3 (toll-like receptor 3)
- Traf3 (TNF receptor-associated factor 3)
- Unc93b1 (unc-93 homolog B1, TLR signaling regulator)

Further genes annotated to more specific terms (2):
Tbk1 Snora31
